Organism: Homo sapiens
Source: Probes & Drugs

Targets (5):
- CYP2C19 (cytochrome P450 family 2 subfamily C member 19): biochemical pActivity 5.01
- CYP2C9 (cytochrome P450 family 2 subfamily C member 9): biochemical pActivity 5.09
- CYP2D6 (cytochrome P450 family 2 subfamily D member 6 (gene/pseudogene)): biochemical pActivity 4.7
- CYP3A4 (cytochrome P450 family 3 subfamily A member 4): biochemical pActivity 5.07
- CYP51A1 (cytochrome P450 family 51 subfamily A member 1): biochemical pActivity 7.59

Compound: PD061266
